Organism: Gallus gallus
Source: Gene Ontology annotations
Aspect: cellular component
Evidence codes: IBA biological aspect of ancestor; IEA electronic annotation; ISS sequence or structural similarity

Genes annotated directly (10):
- ATRX (ATRX, chromatin remodeler): colocalizes with, IEA | located in, IEA
- DCLRE1B (DNA cross-link repair 1B): is active in, IBA | located in, IEA; ISS
- MRE11 (MRE11 homolog, double strand break repair nuclease): colocalizes with, IEA | located in, IEA
- NBN (nibrin): colocalizes with, IEA | located in, IEA | is active in, ISS
- POT1 (protection of telomeres 1): located in, IEA; ISS
- RPA2 (replication protein A2): colocalizes with, IEA | is active in, IBA
- SMC5 (structural maintenance of chromosomes 5): located in, ISS; IEA
- TERF2 (telomeric repeat binding factor 2): located in, IEA; ISS | is active in, ISS
- TERF2IP (TERF2 interacting protein): located in, ISS; IEA
- TP53BP1 (tumor protein p53 binding protein 1): colocalizes with, IEA | located in, IEA

Genes annotated directly: located in, IEA (59):
- A0A8V0XAB0
- A0A8V0XUV6
- A0A8V0Z9W4
- A0A8V0ZMC9
- ACD (adrenocortical dysplasia homolog)
- BRCA2 (BRCA2, DNA repair associated)
- CBX5 (chromobox 5)
- CDK2 (cyclin dependent kinase 2)
- CHD4 (chromodomain helicase DNA binding protein 4)
- CTC1 (CTS telomere maintenance complex component 1)
- DHX36 (DEAH-box helicase 36)
- DMC1 (DNA meiotic recombinase 1)
- DNA2 (DNA replication helicase/nuclease 2)
- DOT1L (DOT1 like histone lysine methyltransferase)
- EME2 (essential meiotic structure-specific endonuclease subunit 2)
- ERCC4 (ERCC excision repair 4, endonuclease catalytic subunit)
- FBXO47 (F-box protein 47)
- HAT1 (histone acetyltransferase 1)
- HDAC2 (histone deacetylase 2)
- HMBOX1 (homeobox containing 1)
- KDM1A (lysine demethylase 1A)
- LOC101748706 (ATP-dependent DNA helicase Q4-like)
- LRWD1 (leucine rich repeats and WD repeat domain containing 1)
- MTA2 (metastasis associated 1 family member 2)
- NABP1 (nucleic acid binding protein 1)
- NABP2 (nucleic acid binding protein 2)
- NSMCE1 (NSE1 homolog, SMC5-SMC6 complex component)
- NSMCE2 (NSE2/MMS21 homolog, SMC5-SMC6 complex SUMO ligase)
- NSMCE4A (NSE4 homolog A, SMC5-SMC6 complex component)
- PIF1 (PIF1 5'-to-3' DNA helicase)
- PINX1 (PIN2 (TERF1) interacting telomerase inhibitor 1)
- RAD50 (RAD50 double strand break repair protein)
- RAD51 (RAD51 recombinase)
- RAD51D (RAD51 paralog D)
- RBBP4 (RB binding protein 4, chromatin remodeling factor)
- RBBP7 (RB binding protein 7, chromatin remodeling factor)
- RIF1 (replication timing regulatory factor 1)
- RNF8 (ring finger protein 8)
- RTEL1 (regulator of telomere elongation helicase 1)
- SIRT1 (sirtuin 1)
- SMC6 (structural maintenance of chromosomes 6)
- SMG6 (SMG6 nonsense mediated mRNA decay factor)
- SPO11 (SPO11, initiator of meiotic double stranded breaks)
- STN1 (STN1, CST complex subunit)
- SUN1 (Sad1 and UNC84 domain containing 1)
- SUN2 (Sad1 and UNC84 domain containing 2)
- TEN1 (TEN1 CST complex subunit)
- TERB1 (telomere repeat binding bouquet formation protein 1)
- TERF1 (telomeric repeat binding factor 1)
- TERT (telomerase reverse transcriptase)
- TFIP11 (tuftelin interacting protein 11)
- TNKS (tankyrase)
- TNKS2 (tankyrase 2)
- UPF1 (UPF1, RNA helicase and ATPase)
- WRN (Werner syndrome RecQ like helicase)
- XRCC5 (X-ray repair cross complementing 5)
- ZBTB10 (zinc finger and BTB domain containing 10)
- ZBTB48 (zinc finger and BTB domain containing 48)
- ZNF827 (zinc finger protein 827)

Genes annotated directly: colocalizes with, IEA (20):
- A0A8V0ZU65
- ATM (ATM serine/threonine kinase)
- BLM (Bloom syndrome RecQ like helicase)
- CBX1 (chromobox 1)
- CC2D1B (coiled-coil and C2 domain containing 1B)
- FEN1 (flap structure-specific endonuclease 1)
- H2AX (H2A.X variant histone)
- ORC2 (origin recognition complex subunit 2)
- ORC4 (origin recognition complex subunit 4)
- POLD1 (DNA polymerase delta 1, catalytic subunit)
- PPP1CA (protein phosphatase 1 catalytic subunit alpha)
- PPP1CC (protein phosphatase 1 catalytic subunit gamma)
- RAD17 (RAD17 checkpoint clamp loader component)
- SLX4 (SLX4 structure-specific endonuclease subunit homolog)
- SMCHD1 (structural maintenance of chromosomes flexible hinge domain containing 1)
- THOC3 (THO complex 3)
- THOC5 (THO complex 5)
- THOC7 (THO complex 7)
- WDR82 (WD repeat domain 82)
- WRNIP1 (Werner helicase interacting protein 1)

GO term: chromosome, telomeric region
The end of a linear chromosome, required for the integrity and maintenance of the end. A chromosome telomere usually includes a region of telomerase-encoded repeats the length of which rarely exceeds 20 bp each and that permits the formation of a telomeric loop (T-loop). The telomeric repeat region is usually preceded by a sub-telomeric region that is gene-poor but rich in repetitive elements. Some telomeres only consist of the latter part (for eg. D. melanogaster telomeres).
Identifier: GO:0000781
Parent terms: is a chromosomal region
Child terms with annotated genes: chromosome, subtelomeric region (1); chromosome, telomeric repeat region (12)
